# cellular detoxification of nitrogen compound

Organism: Gallus gallus
Source: Gene Ontology annotations
Aspect: biological process
Evidence codes: IEA electronic annotation

Any cellular process that reduces or removes the toxicity of nitrogenous compounds which are dangerous or toxic. This includes the aerobic conversion of toxic compounds to harmless substances.

Genes annotated directly (3):
- LOC107050492 (glutathione S-transferase 2-like): involved in, IEA
- TST (thiosulfate sulfurtransferase): involved in, IEA
- MTARC1 (mitochondrial amidoxime reducing component 1): involved in, IEA

Identifier: GO:0070458
Synonyms: cellular detoxification of nitrogenous compound
Parent terms: is a detoxification of nitrogen compound; is a cellular detoxification; part of cellular response to stress
